inositol pyrophosphates biosynthesis
Saccharomyces cerevisiae, YeastCyc, ConsensusPathDB

Genes (2):
KCS1, IPK1
